Organism: Homo sapiens
Source: Human Phenotype Ontology gene annotations

Genes with this phenotype in their diseases (10):
- CACNA1A (calcium voltage-gated channel subunit alpha1 A): Spinocerebellar ataxia type 6 (ORPHA:98758, frequent)
- DNM1 (dynamin 1): developmental and epileptic encephalopathy, 31B (OMIM:620352, 1/1)
- HTT (huntingtin): Huntington disease (ORPHA:399, occasional)
- INPP4A (inositol polyphosphate-4-phosphatase type I A): neurodevelopmental disorder with growth impairment, quadriparesis, and poor or absent speech (OMIM:621354, 1/1)
- MAN2B2 (mannosidase alpha class 2B member 2): Congenital disorder of glycosylation, type 1EE (OMIM:621140, 1/1)
- PLA2G6 (phospholipase A2 group VI): PLA2G6-related neurodegeneration, infantile-onset (ORPHA:35069, very rare)
- RNU2-2 (RNA, U2 small nuclear 2): developmental and epileptic encephalopathy 119 (OMIM:621304, 1/1)
- SCN4A (sodium voltage-gated channel alpha subunit 4): Myotonia fluctuans (ORPHA:99734, very rare)
- SLC2A3 (solute carrier family 2 member 3): Huntington disease (ORPHA:399, occasional)
- ZNF699 (zinc finger protein 699): DEGCAGS syndrome (OMIM:619488, 1/13)

Phenotype: Choking episodes
Incidents in which a piece of food or other objects get stuck in the upper airway and provoke coughing, gagging, inability to talk, and difficulty breathing.
Identifier: HP:0030842
Parent terms: is a Abnormal eating behavior
